Organism: Homo sapiens
Source: ChEA3 tissue library, all tissues
Content: genes co-expressed with the factor in samples of this tissue

Co-expressed genes (300):
CXADR, CD24, TERF1, SLC16A1, SRP9, AC004945.1, OR9N1P, L1TD1, BCAT1, SCAND3P1, PSAT1, FNBP1L, NAE1, MSH2, POLR3G, USP44, MORF4L1, NUDT21, BZW1, ENAH, PTGES3, SNRPE, CCNG1, HDAC2, TRIM71,
PCDHA6, HNRNPDL, G3BP2, ACTR6, PHC1, N4BP2, SMARCA5, SSB, XRCC5, SMARCAD1, CRIPTO, TGDS, LDHB, NPM1, ABHD12B, SUMO1, ZFAND6, SEPHS1, UBE2V2, MSMO1, SMC3, RBBP4, ZFP42, PTBP2, PPAT,
KIF20B, C18orf54, PRPF40A, SLC39A10, NLGN4X, IDH1, CPSF6, TET1, AK4, VRTN, NAA15, UGP2, DNMT3B, CALM2, ELMOD2, C13orf42, UBXN2B, RAB2A, EIF4E, PAICS, NLN, PSIP1, HSPD1, CFAP97, RP11-533K9.3,
ROBO2, SNRPN, NANOG, RP11-277I20.3, AASS, G3BP1, SRSF3, GULP1, LIN28A, STRAP, ANOS1, DHX36, VASH2, LIN28B, ATF7IP, HHLA1, SLC7A3, CNMD, SINHCAF, CSE1L, FZD7, WDHD1, GPR137C, LDHAL6B, FKBP3,
RIF1, AKIRIN1, GABRB3, HNRNPA2B1, HACD3, ZNF92, SUMO2, TAS2R43, MAPK6, TSPAN6, AZIN1, DYRK1A, BTF3L4, STMN1, SEMA6A, HSDL1, RCN2, RP11-673D15.8, RP11-240B13.2, HMGB3, EXOC5, HNRNPA1, AASDHPPT, MSANTD3-TMEFF1, MLLT11,
ZNF644, NAP1L1, MTRNR2L12, GSTA4, SCOC, PTPRG, ZNF708, IPO5, NUDT11, SALL2, ATAD1, ZNF253, LRRN1, EEF1E1, ADH5, MAPK8, HELLS, HAUS6, CTD-2575K13.6, VBP1, G2E3, DENR, KLHL23, GCSH, CCDC90B,
TMEM167A, NAA50, NR6A1, CCT8, PRKCI, UBA6, MARCHF7, ZIC3, ZSCAN10, DHX15, ABCE1, ETAA1, GLMN, TRMT10C, ZNF121, IGF2BP3, NDC1, FIGN, ORC3, QSER1, CTD-2561J22.2, HLA-DPB2, ARMC1, YWHAQ, CBX5,
MRPL42, ANKRD18CP, DCUN1D1, BCCIP, JADE1, SKIL, FAM169A, RAN, SMN2, HMGB1P27, ZNF146, JARID2, UBE2G1, CRIPTO3, ZWILCH, AP3S1, UBLCP1, PNRC2, PSMC6, BUB1B, HOMER1, FAM117B, RPL39L, HMGCS1, HLTF,
GPC4, SYNCRIP, APELA, PSMD14, DYNC1LI1, DCP2, UBE2N, PIK3C2A, CWC22, RO60, DNAJB9, KLHL9, XPO1, POU5F1, LARS1, HSPA13, PRDM14, NUDT15, RCC2P6, EIF4EP2, CCDC138, DIRC3, HNRNPC, TMTC3, RP11-313J2.1,
MYH10, EPHA1, MORF4L2, CENPE, UBE2D3, C1orf52, PTCD3, LRP6, HMGB1, RAB18, DPPA4, C4orf46, NAALAD2, SLC38A1, TCEAL7, ASPM, NASP, NUP54, PSMA3, ENOPH1, RAB1A, TNPO1, PIBF1, ELOVL4, CUL5,
RRAS2, SLC30A9, ZNF93, ZNF195, RDX, TCEAL8, CCT6A, SERBP1, SRSF10, TRIAP1, ZRANB2, LRRK1, LRPPRC, ZNF281, ARG2, PFN2, LARP7, TXLNG, PSPHP1, GTF2E1, ZMYM2, SUCLA2, SC5D, ZNF649, CCNC,
MAD2L1, LRRTM3, MYEF2, KLHL7, EIF1AX, ZNF826P, DNAJA2, DCAF13, VMA21, TRDMT1, PAIP2, TAF9B, RPRD1A, IFT81, CAND1, LARP4, CWC27, ZNF286A, ACVR2A, ATRX, ZNF260, SKP1, CPSF3, SUV39H2, PCM1

Transcription factor: ZNF770 (zinc finger protein 770)
